Organism: Homo sapiens
Source: Enrichr library PFOCR Pathways 2023
Set type: genes read from a pathway figure of a published paper
Resource: https://pfocr.wikipathways.org/

Genes (10):
MST1, MYC, TAFAZZIN, SMAD7, CCN2, SMAD2, FGF1, LATS2, SMAD3, SMAD4

Gene list: PMC7982593 F7
Study: PMC7982593
